Relations of Homo sapiens ACTL9 in MSigDB transcription factor motif sets, through Pathway Commons

ACTL9 has its expression controlled by ATF3.